Organism: Homo sapiens
Source: Orphanet rare diseases and associated genes

Associated genes (1):
- BRAF (B-Raf proto-oncogene, serine/threonine kinase): disease-causing somatic mutation(s), PMID:22996177

Disease: Pulmonary Langerhans cell histiocytosis
A form of Langerhans cell histiocytosis characterized by interstitial changes in the lung tissue, manifesting as a variable combination of cellular inflammation, cystic, and fibrotic lesions. Patients can have symptoms like dyspnea, cough and fever but most of them are asymptomatic, and they may undergo spontaneous remission. It is predominantly observed in young smokers or ex-smokers.
Identifier: ORPHA:687733
Parent terms: is a Langerhans cell histiocytosis
